Phenotype: Demyelinating sensory neuropathy
Species: Homo sapiens
Database: Human Phenotype Ontology gene annotations
Description: Demyelination of peripheral sensory nerves.
Identifier: HP:0011402
Parent terms: is a Demyelinating peripheral neuropathy

Genes with this phenotype in their diseases (3):
- BUD13 (BUD13 spliceosome associated protein): achalasia-progeroid syndrome (OMIM:621123, 2/4)
- NEFL (neurofilament light chain): Autosomal dominant Charcot-Marie-Tooth disease type 2E (ORPHA:99939, very frequent); Charcot-Marie-Tooth disease type 1F (ORPHA:101085, very frequent)
- COA7 (cytochrome c oxidase assembly factor 7): spinocerebellar ataxia, autosomal recessive, with axonal neuropathy 3 (OMIM:618387, 1/1)
